GO term: anterograde axonal transport of neurotransmitter receptor complex
Species: Rattus norvegicus
Database: Gene Ontology annotations
Description: The directed movement of a neurotransmitter receptor complex along microtubules from the cell body toward the cell periphery in nerve cell axons.
Identifier: GO:0140231
Parent terms: is a receptor localization to synapse; is a neurotransmitter receptor transport; is a anterograde axonal protein transport
Aspect: biological process
Evidence codes: IEA electronic annotation; ISO sequence orthology

Genes annotated directly (1):
- Neto1 (neuropilin and tolloid like 1): involved in, IEA; ISO
